# PMC11648501-evcna-2-3-202-SupplementaryMaterials.pdf-52-PRDM1_PRDM1

Organism: Homo sapiens
Source: Harmonizome dataset Rummagene Transcription Factor Associations 2026
Set type: transcription factor
Association: gene-transcription factor associations from automated text-mining of biomedical literature
Measurement: association by text-mining

Genes (39):
- PRDM4 (PR/SET domain 4)
- PRDX3 (peroxiredoxin 3)
- PRDX6 (peroxiredoxin 6)
- PRKAA1 (protein kinase AMP-activated catalytic subunit alpha 1)
- PRKAA2 (protein kinase AMP-activated catalytic subunit alpha 2)
- PRKCD (protein kinase C delta)
- PRKCE (protein kinase C epsilon)
- PRKCH (protein kinase C eta)
- PRKD1 (protein kinase D1)
- PRKG1 (protein kinase cGMP-dependent 1)
- PRKN (parkin RBR E3 ubiquitin protein ligase)
- PRKRA (protein activator of interferon induced protein kinase EIF2AK2)
- PRMT5 (protein arginine methyltransferase 5)
- PROX1 (prospero homeobox 1)
- PRRT2 (proline rich transmembrane protein 2)
- PRRX1 (paired related homeobox 1)
- PSAP (prosaposin)
- PSMD10 (proteasome 26S subunit, non-ATPase 10)
- PSMD9 (proteasome 26S subunit, non-ATPase 9)
- PTBP2 (polypyrimidine tract binding protein 2)
- PTBP3 (polypyrimidine tract binding protein 3)
- PTEN (phosphatase and tensin homolog)
- PTGER2 (prostaglandin E receptor 2)
- PTGES2 (prostaglandin E synthase 2)
- PTGS2 (prostaglandin-endoperoxide synthase 2)
- PTH1R (parathyroid hormone 1 receptor)
- PTMS (parathymosin)
- PTP4A2 (protein tyrosine phosphatase 4A2)
- PTP4A3 (protein tyrosine phosphatase 4A3)
- PTPN1 (protein tyrosine phosphatase non-receptor type 1)
- PTPN11 (protein tyrosine phosphatase non-receptor type 11)
- PTPN13 (protein tyrosine phosphatase non-receptor type 13)
- PTPN14 (protein tyrosine phosphatase non-receptor type 14)
- PTPN2 (protein tyrosine phosphatase non-receptor type 2)
- PTPN22 (protein tyrosine phosphatase non-receptor type 22)
- PTPN9 (protein tyrosine phosphatase non-receptor type 9)
- PTPRF (protein tyrosine phosphatase receptor type F)
- PTPRJ (protein tyrosine phosphatase receptor type J)
- PTPRN2 (protein tyrosine phosphatase receptor type N2)

Study: PMC11648501
